vacuole fusion
Caenorhabditis elegans, Gene Ontology annotations

Merging of two or more vacuoles, or of vacuoles and vesicles within a cell to form a single larger vacuole.

Identifier: GO:0097576
Parent terms: is a vacuole organization; is a organelle fusion
Child terms with annotated genes: vacuole fusion, non-autophagic (7)
Aspect: biological process
Evidence codes: IBA biological aspect of ancestor

Genes annotated directly (1):
- vps-39 (CNH domain-containing protein;Vacuolar protein sorting-associated protein 39 homolog): involved in, IBA

Further genes annotated to more specific terms (6):
- vps-11 (Vacuolar protein sorting-associated protein 11 homolog)
- vps-16 (Vacuolar protein sorting-associated protein 16 homolog)
- vps-18 (Vacuolar protein sorting-associated protein 18 homolog)
- vps-33.1 (Vacuolar protein sorting-associated protein 33A)
- vps-41 (Vacuolar protein sorting-associated protein 41 homolog)
- ykt-6 (synaptobrevin family protein)
